# lipid biosynthetic process

Organism: Danio rerio
Source: ZFIN single-gene phenotypes, by affected structure or process
Aspect: biological process

The chemical reactions and pathways resulting in the formation of lipids, compounds soluble in an organic solvent but not, or sparingly, in an aqueous solvent.

Genes whose perturbation gives this phenotype (2):
- ddit3 (DNA damage inducible transcript 3): (process quality) WT + MO2-ddit3 ZDB-PUB-130308-17
- insrb (insulin receptor b): (increased occurrence) insrb<ihb358/ihb358> ZDB-PUB-180120-11

Further genes annotated to more specific terms (8):
elovl6, cyp21a2, srebf1, amfra, fdx1, cyp11a1.2, fdx1b, st3gal5

Identifier: GO:0008610
Synonyms: lipid anabolism; lipid biosynthesis; lipid formation; lipid synthesis; lipogenesis
Parent terms: is a lipid metabolic process; is a biosynthetic process
Child terms with annotated genes: fatty acid biosynthetic process (2); steroid biosynthetic process (5); glycolipid biosynthetic process (1); sphingolipid biosynthetic process (1)
